positive regulation of toll-like receptor 8 signaling pathway
Sus scrofa, Gene Ontology annotations

Any process that activates or increases the frequency, rate, or extent of toll-like receptor 8 signaling pathway.

Identifier: GO:0034161
Synonyms: positive regulation of TLR8 signaling pathway; positive regulation of toll-like receptor 8 signalling pathway
Parent terms: is a regulation of toll-like receptor 8 signaling pathway; is a positive regulation of pattern recognition receptor signaling pathway; is a positive regulation of intracellular signal transduction
Regulates: positively regulates toll-like receptor 8 signaling pathway
Aspect: biological process
Evidence codes: IEA electronic annotation

Genes annotated directly (3):
- DDX3X (DEAD-box helicase 3 X-linked): involved in, IEA
- SLC15A4 (solute carrier family 15 member 4): involved in, IEA
- TASL (TLR adaptor interacting with endolysosomal SLC15A4): involved in, IEA
